Organism: Homo sapiens
Source: Harmonizome dataset COMPARTMENTS Text-mining Protein Localization Evidence Scores
Set type: cellular component
Association: protein-cellular component associations from automated text-mining of biomedical literature
Measurement: association by text-mining

Genes (471):
OCLN, TJP1, CLDN7, CLDN1, CLDN5, CLDN4, CLDN3, TJP2, CDH1, F11R, CLDN16, MARVELD2, CGN, TJP3, CLDN8, CLDN6, CLDN11, CLDN14, CLDN18, PALS1, CLDN15, CLDN2, PARD6A, CLDN10, CDH5,
CLDN19, PATJ, CLDN12, AFDN, GJA1, JAM3, MARVELD3, NECTIN1, MYLK, CDH2, MPDZ, ALB, MMP9, RAB13, YBX3, CLDN9, CD81, DSP, TNF, ABCB1, AQP4, SYMPK, JUP, CTNND1, GRHL2,
AQP2, DNAH8, CRB1, CXADR, MYLK3, CRB3, IGSF5, CTNNB1, CNTNAP1, AMOT, VEGFA, GUK1, ANGPT1, PARD3, PLEKHA7, CFTR, SRC, CDC42, VCL, MMP2, ICAM1, EZR, IL1B, CLDN17, POPDC1,
MICALL2, INS, AQP5, AKT1, LIN7A, DSG2, SLC25A16, RAC1, CAV1, AQP3, RAC3, ESAM, CLDN25, FN1, SLC2A1, TLR4, CNTN1, NPHS1, JAM2, KRT18, DPP4, JAML, TFF3, CCL2, AMOTL1,
ABCG2, PARD6B, PDZK1, ILDR1, TGFB1, EPPIN, CALCOCO2, CDX2, NHERF1, TLR2, TF, BEND5, BEND3, NISCH, PRSS8, RPE65, CLMP, DSG1, WNK4, MUC2, YES1, LSR, ILDR2, PARD3B, TSLP,
ANGPT2, ABCC4, ALPP, KNG1, TGFB3, SI, ALPG, ALPL, IL10, GJD2, PIGR, DLG4, GJB2, EGFR, SOX18, MAEA, F8, NOS3, KRT8, MAL2, MAPK14, CRB2, VCAM1, MSN, ALPI,
MAGI2, EXOSC1, SNRNP35, IL36B, DEFB106A, SERPINI2, TRIM10, DEFB129, DLG1, CGNL1, HGF, EEA1, MYO5B, CXCL8, FTL, FTH1, RHOC, CD79A, IL6, SHROOM2, AQP8, LRP2, SCRIB, AVP, F2RL1,
OLFM3, TIAM1, PKP2, FLG, TAP1, RAC2, KCNJ1, DSC2, KIRREL1, RDX, SCARB1, SIPA1L3, CASP3, LIN7C, CLN5, CTTN, RAB11A, RPTN, KRT7, IL13, MAP2K2, VWF, MPO, KCNK17, MPP3,
LLGL2, DNTT, RLBP1, GFAP, MGAM, NEXN, ESPN, SYNPO, CLDN22, STK11, ACE, GJB1, NECTIN2, ATP11A, MUC5B, HBA1, ERBB2, IGF1, ATP7B, HBA2, TFRC, ARHGEF11, TG, PTPN11, AMOTL2,
ZEB1, KRT20, MARK2, SMURF1, TERT, PTH, GJC1, SLC22A8, AQP1, TIMCC, PLAT, CD44, CSN1S1, JUN, TNFRSF1B, ARHGEF18, FGF2, CLDN20, ABCC2, YBX1, KLF4, LNX1, NHERF2, CCDC85C, S100A4,
GDNF, FGFBP3, PTPN13, MAGI1, SLC5A4, CLCNKB, SLCO1A2, TACSTD2, KRT3, RAPGEF2, ATP7A, TMEM204, AQP6, HNF4A, TLR5, CD4, YAP1, HAPLN3, NOD2, MARCHF7, ABCC1, NOTCH1, SNAI1, TNFRSF1A, KRT19,
IVL, RAB3D, CTNNA1, CDSN, ATP1A4, VASP, LCT, ITGAM, UPK2, UPK3A, SELE, SLC35F2, AGTR2, NEDD4L, SHROOM3, ATP1B1, EHF, ZEB2, ANPEP, VSIG1, NPHS2, MRPS7, MYO9B, XPNPEP1, SLC2A2,
HBEGF, CEACAM1, SLC16A1, FGF7, SLC9A3, SORBS1, TIMP1, PLEKHA1, GSTA4, EVL, GSTA2, BSND, WWC1, MUC16, UBN1, RAB25, GNA12, PTPN12, GPR158, SCNN1G, CCND1, DCHS1, LALBA, SMAD2, ECT2,
CFAP251, SMAD4, FGF1, ARHGAP17, PLEKHA2, GSTA3, PTGS2, ACP3, EMP1, GSTA1, CALM3, CALM1, CALM2, ILK, RND3, EPHA5, NHS, GPR155, EPB41, DNM2, SYBU, NFASC, VASH1, PTPRD, MYO5C,
CD2AP, PDGFC, PAX6, RICTOR, MUC1, MMP3, PTEN, NEDD4, ST14, CCR2, TRAF4, NR3C2, EPHA2, ARVCF, IGSF11, MAPK9, ARHGAP30, KLF2, GJB3, DSC1, FAT4, ATP1A1, EPHA1, TSPO, FSHR,
FOXP3, F2RL3, ELP5, WASL, KRT14, GATA6, ACTR3, PLS1, EPHA7, MIR212, POU3F4, PGF, TAC1, MET, BSPRY, ROCK1, MYD88, PPP2R1A, CAMSAP3, MMP7, SLC15A1, ARHGEF2, DSC3, C4B, TTR,
ROCK1P1, TAT, CERCAM, MMP14, CAT, ESRP1, EFNA1, RALGAPA1, AKR7A3, FRMPD2, RCCD1, MOG, ELF3, SOD2, RNGTT, DEFB106B, TGFBR1, ARHGAP31, KCNH1, THBS1, ZHX2, MAL, ETV5, MYO7A, SST,
MICALL1, PTPRJ, MAPK3, A4GALT, PKN2, CASR, CLRN1, MBTPS1, PDGFD, TMEM47, MYO6, CDH18, CREB5, STX3, GJB6, CDH17, DSG3, SCNN1B, FLOT1, EPS8, CACNG1, OVOL1, DECR1, BICC1, PCNA,
TIMP2, CD24, PRKD1, CAB39, PTPN3, LIX1, TLR1, EPHA3, NHERF4, CCL11, TFF2, GDF9, PJVK, DKKL1, BCHE, TMEM43, CELSR1, GCG, GJA5, KRT5, MUC6

Set: apical junction complex
A functional unit located near the cell apex at the points of contact between epithelial cells, which in vertebrates is composed of the tight junction, the zonula adherens, and desmosomes and in some invertebrates, such as Drosophila, is composed of the subapical complex (SAC), the zonula adherens and the septate junction. Functions in the regulation of cell polarity, tissue integrity and intercellular adhesion and permeability. (Gene Ontology, GO_0043296)
